Organism: Caenorhabditis elegans
Source: WormBase anatomy annotations

Genes expressed here (5):
- egl-18 (Putative transcription factor egl-18): WBPaper00004833
- elt-6 (Transcription factor elt-6): WBPaper00004833
- hcp-3 (Histone H3-like centromeric protein hcp-3): uncertain, WBPaper00005281
- myrf-2 (Myelin regulatory factor homolog 2, N-terminal): WBPaper00040986
- ten-1 (EGF-like domain-containing protein;Teneurin-1;Tox-GHH domain-containing protein): WBPaper00025239

Structure: ABplppaapp
embryonic cell
Identifier: WBbt:0006673
Parent terms: is a embryonic cell
